Organism: Homo sapiens
Source: Harmonizome dataset InterPro Predicted Protein Domain Annotations
Set type: protein domain
Association: protein-protein domain associations by sequence similarity to domain signatures
Measurement: association by computational motif search

Genes (17):
EOMES, MGA, TBR1, TBX1, TBX10, TBX15, TBX18, TBX19, TBX2, TBX20, TBX21, TBX22, TBX3, TBX4, TBX5, TBX6, TBXT

Set: Transcription factor, T-box
Link: https://www.ebi.ac.uk/interpro/entry/IPR001699
